# X-linked chronic idiopathic intestinal pseudo-obstruction

Organism: Homo sapiens
Source: Rat Genome Database disease ontology annotations
Evidence codes: EXP inferred from experiment; IAGP association of genotype and phenotype

An intestinal pseudo-obstruction that has material basis in mutations in the FLNA gene on chromosome Xq28.

Genes annotated directly (1):
- FLNA (filamin A): EXP from CTD; IAGP from OMIM; IAGP from ClinVar PMID:10982489; 4 more

Identifier: DOID:0080681
Synonyms: CIIP; CIIPX; CIIP, X-LINKED; Congenital Idiopathic Intestinal Pseudoobstruction; Intestinal pseudoobstruction chronic idiopathic; Intestinal Pseudoobstruction, Neuronal, Chronic Idiopathic, with Central Nervous System Involvement
Parent terms: is a X-linked recessive disease; is a intestinal pseudo-obstruction
